Organism: Homo sapiens
Source: Harmonizome dataset Kinase Library Tyrosine Kinome Atlas
Set type: kinase
Association: substrate-kinase associations from high-thorughput and low-thoroughput phosphoproteomics data
Measurement: protein expression by mass spectrometry

Genes (100):
MAGI1, ARHGEF15, ANKRD26, FHIT, LILRB1, LSM14B, GIMAP1-GIMAP5, GIMAP1, RFTN1, CSNK2A2, GPR19, GTF2E1, VCP, SMG8, MX2, TGFB1I1, DAPP1, ZCCHC3, LOC102725035, CHERP, LANCL1, CD300LB, F5, RGS10, KAT2B,
KAT2A, EXPH5, MCC, CKAP4, MUC16, SELP, SIPA1L1, CLEC12B, ABCC2, LILRB2, TAMALIN, RABGAP1L, LYSMD2, SHANK2, FCRL6, PPBP, AHSA1, TARS1, PDCD4, UBE2E2, UBE2E3, UBE2E1, MS4A2, ZC3HAV1L, TFIP11,
RGS14, TENT4A, EPHA7, RRM1, CTCF, PARD6B, FAM20B, RRM2, AHCY, HAVCR2, NDUFB5, MEGF10, DAB1, DPH6, CYP19A1, PUDP, TBL1XR1, ZNF512, SPECC1, RPL36AL, NDUFC2, ABCF1, JUN, MTMR10, TIMM44,
STING1, PRKN, IPO9, LY9, CORO1C, UTP18, STARD13, PPIA, ZNF24, ELP3, NACC1, VAV2, TMEM59, NYAP2, EHD4, AP1AR, ACE2, DOK3, ARVCF, FCMR, CEACAM3, TEX2, MTHFD1L, RPS10, RPS10-NUDT3

Gene list: YES
